Organism: Saccharomyces cerevisiae S288C
Source: Alliance of Genome Resources disease annotations
Evidence codes: IEA electronic annotation

Associated genes (1):
- BOR1 (Bor1p): implicated via orthology, IEA based on SLC4A1 (Hsa), Slc4a1 (Mmu)

Disease: hereditary spherocytosis type 4
A hereditary spherocytosis that has material basis in an autosomal dominant mutation of the SLC4A1 gene on chromosome 17q21.31.
Identifier: DOID:0110919
Synonyms: hereditary spherocytosis 4; HS4; SPH4; spherocytosis type 4
Parent terms: is a autosomal dominant disease; is a hereditary spherocytosis
